Gene set: Famotidine
Species: Homo sapiens
Database: Harmonizome dataset CTD Gene-Chemical Interactions
Description: A guanidine that has formula C8H15N7O2S3. (Chemical Entities of Biological Interest Ontology, CHEBI_4975)
Link: http://ctdbase.org/detail.go?type=chem&acc=D015738
Set type: chemical
Association: gene-chemical associations by manual literature curation
Measurement: association by literature curation

Genes (41):
- ADCYAP1 (adenylate cyclase activating polypeptide 1)
- BRAF (B-Raf proto-oncogene, serine/threonine kinase)
- CAT (catalase)
- CD80 (CD80 molecule)
- CXCL1 (C-X-C motif chemokine ligand 1)
- CXCL8 (C-X-C motif chemokine ligand 8)
- CYP2C19 (cytochrome P450 family 2 subfamily C member 19)
- FGF21 (fibroblast growth factor 21)
- GABRA1 (gamma-aminobutyric acid type A receptor subunit alpha1)
- GABRA3 (gamma-aminobutyric acid type A receptor subunit alpha3)
- GABRB2 (gamma-aminobutyric acid type A receptor subunit beta2)
- GABRG1 (gamma-aminobutyric acid type A receptor subunit gamma1)
- GABRG2 (gamma-aminobutyric acid type A receptor subunit gamma2)
- GAST (gastrin)
- GHRL (ghrelin and obestatin prepropeptide)
- HRH2 (histamine receptor H2)
- HSPA1A (heat shock protein family A (Hsp70) member 1A)
- ICAM1 (intercellular adhesion molecule 1)
- IFNG (interferon gamma)
- IL10 (interleukin 10)
- IL12A (interleukin 12A)
- IL12B (interleukin 12B)
- IL18 (interleukin 18)
- IL2 (interleukin 2)
- IL4 (interleukin 4)
- IL6 (interleukin 6)
- MAPK1 (mitogen-activated protein kinase 1)
- MAPK3 (mitogen-activated protein kinase 3)
- MMP1 (matrix metallopeptidase 1)
- MMP9 (matrix metallopeptidase 9)
- MPO (myeloperoxidase)
- NTF3 (neurotrophin 3)
- PCNA (proliferating cell nuclear antigen)
- PRL (prolactin)
- SERPINE1 (serpin family E member 1)
- SLC22A1 (solute carrier family 22 member 1)
- SLC22A2 (solute carrier family 22 member 2)
- SLC22A3 (solute carrier family 22 member 3)
- SLC22A8 (solute carrier family 22 member 8)
- TACR1 (tachykinin receptor 1)
- TNF (tumor necrosis factor)
